Organism: Homo sapiens
Source: Harmonizome dataset HPO Gene-Disease Associations
Set type: phenotype
Association: gene-phenotype associations by mapping disease genes to disease phenotypes
Measurement: association by data aggregation

Genes (24):
- AMH (anti-Mullerian hormone)
- AMHR2 (anti-Mullerian hormone receptor type 2)
- AR (androgen receptor)
- BRCA2 (BRCA2 DNA repair associated)
- BTK (Bruton tyrosine kinase)
- CREBBP (CREB binding lysine acetyltransferase)
- CTLA4 (cytotoxic T-lymphocyte associated protein 4)
- DHH (desert hedgehog signaling molecule)
- HGD (homogentisate 1,2-dioxygenase)
- HLA-DPB1 (major histocompatibility complex, class II, DP beta 1)
- HNF1B (HNF1 homeobox B)
- IGHV4-34 (immunoglobulin heavy variable 4-34)
- KLF6 (KLF transcription factor 6)
- MAD1L1 (mitotic arrest deficient 1 like 1)
- MSR1 (macrophage scavenger receptor 1)
- PHF6 (PHD finger protein 6)
- PRTN3 (proteinase 3)
- PTPN22 (protein tyrosine phosphatase non-receptor type 22)
- RNASEL (ribonuclease L)
- SOX9 (SRY-box transcription factor 9)
- SRY (sex determining region Y)
- TP53 (tumor protein p53)
- UNG (uracil DNA glycosylase)
- VHL (von Hippel-Lindau tumor suppressor)

Gene set: abnormality of male internal genitalia
An abnormality of the male internal genitalia. (Human Phenotype Ontology, HP_0000022)
Link: http://compbio.charite.de/hpoweb/showterm?id=HP:0000022
